# ZNF398 (zinc finger protein 398)

Organism: Homo sapiens
Source: ChEA3 tissue library, urinary
Content: genes co-expressed with the factor in samples of this tissue

Co-expressed genes (300):
RBM12 LIG3 ZBTB39 CNOT1 CRKL PPP1CC NR6A1 PLEKHA8 STK26 NUP205 DNA2 ERCC6L ZNF589 CAMKV SRPK1 SUV39H2 ANAPC1 PDK3 RAD54B LIN28B POLR1B XPO5 NUP50 KIF5A ZBTB24
AQR TTF2 PAXIP1 FANCD2 ZNF507 DIS3 DDIAS CPSF2 NAA25 ORC1 ADD2 BEND4 TAF4B CCNJ ACACA PPAT BLM ANKRD27 ACVR2B WDHD1 ZIC2 BUB1B TDP1 MSH6 PALB2
KDM6A DHX8 IREB2 CDK12 WDR3 MSH2 ARHGAP19 BRWD3 HASPIN QSER1 TEX10 NAA15 VRK1 PUS7 UTP15 DCP2 DESI2 CCNT1 ZNF280C ZBTB33 ADNP2 CCSAP TICRR INTS7 PHF6
POLA1 NKX1-2 SCAF8 MTREX RPRD1A TXLNG G3BP1 NCAPG2 MASTL CHEK2 HAUS6 SF3B3 G2E3 TRIM37 ELP2 EXO1 WDCP SENP1 NKRF ALG13 ORC2 SIX4 RCC2 EDRF1 PAICS
RBM15 SELENOI POLR3A HBS1L TRIM24 ZNF391 DLGAP5 FAM169A MARS2 ZNF74 PPM1E TRMT5 HEATR1 TRAPPC8 NDC1 RAB39A HEATR6 TBC1D31 NCBP1 FRAT2 PRR14L ZNF786 GINS1 RIMS4 ZDHHC22
AUNIP GRK3 RBM26 KICS2 VPS33A ZNF678 NFXL1 CTPS2 CEP85 SKP2 POLR1A POLR3G SIN3A BORA BUB1 CCDC117 UBE3C ZNF749 KIF5C TSR1 OCRL SLAIN1 GMPS PRMT3 PPP2R1B
INTS8 XPO1 GPR63 TAF5 GRPEL2 CENPH ERI2 GNL3 GTF3C3 UCK2 RND2 USP37 USP28 ZSCAN29 MCM10 BEND3 CEP72 TTLL4 FIRRM TTK POLR3E MCM4 SNRNP48 MCM8 NCAPD3
GTF3C2 USP44 PRIM1 HMG20A CYP26A1 NLN ANAPC7 REPS1 ZBED4 TAF2 NUP133 RFC3 CENPI FEM1B INTS2 BUB3 NELL2 NUP160 XPOT TASOR2 FANCM CDC6 CHEK1 SOX2 ZNF107
ZNF180 GNL3L DUSP16 GNL2 CHRNA3 EXOC2 DNMT3B RCC1 CHD8 ZNF317 ENAH ZNF551 KLHL11 NOL11 DEPDC1 RNF138 IGF2BP1 CDC7 DTL NUP88 UTP20 EXOC8 NSD1 PANK3 SCML2
IPO11 XPO4 GNAL CTPS1 NEU3 DHX33 MCM3 RBAK MAD2L1 NAT10 TMEM74 WDR44 ZNF473 SPEN PARPBP GEMIN4 CCNA2 ZKSCAN5 PREP GTPBP1 AMMECR1 RPAP3 ZNF746 ZNF607 RP11-554D14.2
MBTD1 PRKDC CDC25A HOMER1 ZIC3 SMARCC1 HEATR3 IQCB1 PPARGC1B ZNF649 RBM27 SLC16A1 R3HCC1L WDR75 USP9X MCM9 ZNF543 ZNF92 POLQ KDM1A AEN ZNF138 SNCB STIL CCKBR
VIRMA CCDC138 RFC5 CHML PIK3R4 SERBP1 GTF3C4 NEK4 SPRTN UCMA NPM1 NUP155 MIS18BP1 CENPP IDE ZMYM1 JARID2 RLIM FANCI NUP54 CBLL1 GEMIN5 DDX20 WDR43 ANGEL1
